Chilabothrus strigilatus fosteri: curated Gene Ontology annotations
Source: UniProt-GOA
Evidence codes: ISS sequence or structural similarity

mitochondrial inner membrane (cellular component, GO:0005743)
- MT-CYB (Cytochrome b): located in, ISS
